Organism: Homo sapiens
Source: miEAA, miRTarBase mature

microRNAs (25):
hsa-miR-6504-5p, hsa-miR-328-5p, hsa-miR-7109-5p, hsa-miR-6858-3p, hsa-miR-637, hsa-miR-629-3p, hsa-miR-331-3p, hsa-miR-4505, hsa-miR-6887-5p, hsa-miR-5787, hsa-miR-4690-3p, hsa-miR-6842-3p, hsa-miR-3194-5p, hsa-miR-5088-3p, hsa-miR-3943, hsa-miR-4731-5p, hsa-miR-4676-5p, hsa-miR-4430, hsa-miR-575, hsa-miR-4713-5p, hsa-miR-6795-5p, hsa-miR-5685, hsa-miR-3652, hsa-miR-6885-5p, hsa-miR-3064-5p

microRNA set: NEURL1
